L3MBTL2 (L3MBTL histone methyl-lysine binding protein 2) (part 2 of 4)
Homo sapiens, GTRD 20.06

Method: at least one ChIP-seq meta-cluster of the factor in the promoter, -1000 to +100 bp from the transcription start site

Bound genes, continued:
CCR10, ABCC4, LINC00685, SYCP1, ITPRIPL1, TMC7, TMEM9, ENSG00000260281, LINC01639, BPNT2, ATP5F1D, RNVU1-28, SIL1, GLS, GNAI2, EP400, STEAP2, ENSG00000264772, SLC30A7, ZNF749, PLD1, ZDHHC14, WDR45, MCM3, RACK1,
MAP1LC3B, MRM2, ZNF22-AS1, SNAP23, TAPBPL, ABHD17B, TMEM255B, PSG6, RGMB, NOTUM, AC139530.1, ARL6IP1, ENSG00000241353, DCAF10, ENSG00000145979, HFM1, RBM33, BORA, TRAPPC2, IARS1, AL158152.2, FGFR2, C8orf88, HERPUD1, MTERF3,
IL6R, KIF1A, TARBP2, RPS20P33, ACO2, SORD2P, COX14, ITPK1, PSMB8, AL356289.1, SETMAR, IFI16, DPY30, ENSG00000228283, ENSG00000259687, MIR212, ZNF710, YAF2, SERGEF, ENSG00000176222, MRPL13, AP1S2, MAPT, LINC01436, NMT1,
SLC35B3, HERC2P2, REX1BD, TNFRSF1B, NINJ2, SKIDA1, NDUFA13, C10orf95-AS1, WDR12, ENSG00000270136, ALDH1L1, TPX2, NGLY1, FBXL16, IBA57-DT, TMEM123, VPS4B, SNRPD1, MACROH2A1, DAZAP2, GCC1, ENSG00000261485, ACSS1, KRI1, AP5S1,
LAMA3, NECAP1, SLC2A1-DT, XRCC3, CDHR3, SNX9, PGLS-DT, EPM2AIP1, KIAA1586, TMEM191B, ENSG00000279397, LINC01339, LRRC28, MIR3188, PELI3, AC105935.1, THNSL1, CACUL1, ENSG00000260874, PIK3R3, MICAL1, ENAM, AKR7A2, OSTM1, SAMMSON,
KLK2, EPHX2, ENSG00000235113, KATNBL1, LRRC56, RSPH3, FADS1, PTGES3L-AARSD1, ENSG00000205464, NFXL1, LOC105373974, ZFP30, RNF145, TAMALIN, ZBTB35, ADARB1, RBX1, GSEC, PANX1, DNAJC2, ST3GAL1, TDH, AL355075.4, SNX13, ZNF783,
AC231533.1, ENSG00000246877, TSPAN12, POT1, ENSG00000267905, RDH10-AS1, LINC00668, HECTD1, ZBTB44, DHX33, ATOH1, ENSG00000279959, RIOX1, ENSG00000231187, ENO3, RPS3, CEMP1, BRI3BP, ENSG00000268858, TPTEP1, AC004817.2, GDI2, TRAF4, SERPINE2, TBC1D12,
RPS7, ENSG00000271888, WASF1, MRPS24, TMEM158, LINC01524, MED14, PARP2, INTS6, ARHGAP31, RIPK2, ORC5, ING3, VSIR, ITPR3, PPP1R3E, TCEANC2, MFNG, SLC66A3, HAUS8, PPP4R3A, AC005291.2, AC079801.1, MMS22L, GAREM2,
TOX2, TNFSF9, TMEM167B, FAM184A, AL161669.3, HERC1, C10orf88B, ZNF316, PARVB, ENSG00000227775, MCM3AP, ZMYND19, CACNA1A, NOD2, ENSG00000232599, USP51, FP565171.1, LBR, PCED1B, MAP1A, ITPRID2, SCAND1, NFKBIL1, RSPH14, C1orf53,
CTTN, TFE3, ENSG00000258674, NPEPPS, SCYL2P1, DNAAF6, SLC46A3, EXOC2, PUM2, AC016738.1, BRWD1, GAR1, C15orf40, PRKACB, RNA5SP21, NXNL2, AC018653.1, DOCK3, MIR6815, SAMSN1-AS1, NME9, PLEKHF2, FTCDNL1, DIP2B, KDSR,
FN1, ZBED8, PDIA6, ZNF703, AL358472.3, GALNT1, HBP1, AGPS-DT, ENSG00000258748, MKLN1, MIR4632, ZNF554, C2CD3, USHBP1, NDUFB2, MEIS2, ANKFY1, ZNF830, TMEM59L, CCNDBP1, IKZF3, DIRAS2, SYCP2L, SMAP2, OSBPL6,
SIRPB2, SLC46A1, FIS1, STK35, P2RX5, AL356019.1, CCDC73, SPMIP8, AMN1, GCN1, NOL7, MACC1, EIF4G1, CRADD, ENSG00000273571, POLR2F-AS1, ADCK2, SYK, C1QL1, RPL23A, SUPT3H, NAPSA, ARMC9, AC024575.1, SCCPDH,
XPNPEP1, BCKDK, THOC1, TJP1, MAFG-AS1, AP000892.1, SLC30A8, MXI1, NSMAF, KHSRP, SEC22B, RIOK2, MIA2-AS1, SLC61A1, ADAM15, ADCK5, VMA12, PARP12, RAD51, ENSG00000255136, THUMPD3, GPATCH8, LOC100128059, LDC1P, ZNF32,
SCML2, SRSF1, UQCRB, ENSG00000257252, PPIE, TCF7, ENSG00000280211, ENSG00000273155, ENSG00000257379, PDE9A, ALG5, MAP4K4, CCNQ, SNORD35B, ENSG00000233108, COPS5, CERS6, PHF14, LUM, LMLN, ALDH9A1, MYOM2, HSPE1, CPTP, ENSG00000272933,
NUDT11, TEX22, LCDR, TBC1D13, FANCD2, KLF16, POLK, SOD2, CHMP4B, ENSG00000232706, UCP2, ZFAND5, MED13, AC138466.1, GGA1, ENSG00000277511, GPR3, PSD2-AS1, ZNF821, FRAT2, SRP72, MTUS1, HNRNPU, ZNF304, EPHA5-AS1,
ANKRD13C-DT, MTA2, SUGP1, KIAA0232, RRAS2, PIP4K2A, EMSY, PRR11, ATPAF2, RBM38, PPP3R1, SNORA13, ENSG00000258325, SP3, RBP5, SLC33A1, P3H3, LSM5, SHISA3, STAG3L3, POLR2B, ENSG00000186854, ZNF331, PMPCA, SIGIRR,
ENSG00000259003, ENSG00000267475, MID1, ARFGEF2, ENSG00000269761, DENND4C, ZNRF2, POMGNT2, WDR46, AL157888.1, FADS6, GET1, TUBA3C, POLDIP2, OIP5-AS1, ENSG00000235237, PTHLH, DLG3, FLNA, HEY1, ENSG00000250692, ZNF133, ZNF292, LRRC75B, TSEN34,
COX10, SNORA24B, PNPLA3, STX1B, HDAC4, TXNDC12, GALNT7, BSG, PUSL1, METTL16, ENSG00000251161, CR1L, TOMM7, SNU13, TAS1R1, PRSS30P, TSNAX, AL357033.3, VEGFA, NR3C2, SLC35A4, ENSG00000248161, GRM5, FERMT2, C1orf174,
ENSG00000253887, RIPOR1, AC006504.7, ZDHHC21, TRIM65, TXNDC5, ACVR2A, RAD51AP1, UBP1, NEURL4, ASCC1, LINC01872, ENSG00000237980, POLD2, ENSG00000140650, DUBR, AL139424.1, ENSG00000268510, SBF2, BARX1-DT, HTR5A, TPK1, SNX10-AS1, DPH1, RAB40B,
ZNF232, DERL2, ENSG00000272145, SOCS5, RORA, DENND4B, FRG1-DT, TRIM44, ENSG00000236894, FAM24B, PPP1R3F, ESYT1, IDE, OBSCN, SLC22A5, PIN1, PRRT3, ENSG00000279925, ENSG00000279212, CCDC83, PDLIM1, PON2, SAMM50, SLC25A14, CFAP97D2,
LOC124904613, PPIA, LINC03235, PYROXD1, PCNX3, ARMC2, MED26, DLL3, SENP2, MIR3613, ZNF667-AS1, SMG9, C19orf48P, RRP1, ZFP41, ARLN, TEX2, AC139149.1, ZFPM1, CCDC18, DNLZ, SLC6A16, COSMOC, PHKG2, AGAP3,
AC005486.1, RNA5SP283, ENSG00000234629, EXOSC3, AC119868.2, ZNF311, CARD8, EN1, CDC37, ZNF28, RPL8P5, P4HTM, KLHL6, SCAF11, ART5, AL050403.2, RGPD2, SIPA1L3, BTG2-DT, MPDU1, LENG9, AC104564.2, AC068580.1, AL669970.2, MAPKAPK3,
POLR2J, DDIAS, POR, FLNB, C3orf52, DARS1, BACE2, SLC26A2, SMPDL3A, HECW1, ENSG00000164053, RDH10, LINC03014, LINC01703, IDI1, FSD2, ZNF200, NUP107, AL034548.1, ATL2, THAP7, SYNGR3, UBE2B, TTC19, TM7SF3,
HIRA, GNG3, ENSG00000254483, ATL3, ENSG00000272146, LGALS12, ZNF280D, IDH3G, BRCA1, PITHD1, AC016027.1, NUP50-DT, TTC41P, DOC2A, ILF2, IQUB, MAPK1, SC5D, ANXA4, ENSG00000257808, ACTN1-DT, PHYHIPL, C2orf76, GOLM2, TYW1,
TXNRD3, ZNF264, XXYLT1, ZNF628, ACOT9, SSBP2, VPS9D1-AS1, BARHL1, SLC25A32, AC012615.1, HJURP, MRPL40, MRFAP1, SEMA5B, CCDC163, ALG10, MYL5, KHDC1-AS1, TMEM165, MSANTD2-AS1, ENSG00000273249, CPAMD8, RBFOX2, IL34, FBXL20,
KRT17, FAM86HP, MGST3, ENSG00000272104, PCBP3, ABCA7, FOXC1, MIR8070, MSH5-SAPCD1, TMC4, RAB4A-AS1, CLN5, SLC2A6, NAPG, PADI4, ENSG00000279742, MIR194-2HG, PPM1E, ENSG00000236200, KANK3, CDC25C, CAND2, TBX15, AC006058.3, ENSG00000258427,
EDA, ENSG00000279450, ZFYVE21, DPF1, ENSG00000255734, RBBP5, ENSG00000277830, SPTSSB, GEMIN4, PHF6, RAB9B, AL732314.6, CNIH2, LRATD1, PGBD1, MIDN, MTMR4, TMEM259, PARG, SHC1, GPR19, RPS20, MIR6068, ZNF26, RELT,
FRG1JP, ZC3H6, ZNF639, NME6, ZNF546, ENSG00000259560, ENSG00000228903, NPY1R, PHPT1, TTC3, TTC28-AS1, TRIM41, JADE3, ITFG1, AXIN1, PSMB9, NELFA, MMP25, NLE1, CNOT9, ENSG00000203761, R3HDM2-DT, EFEMP1, MSL2, EHBP1,
JADE1, ENSG00000270604, RNF34, ENSG00000229703, SH3BGR, UXT, PITX3, A1BG, PDZD8, CDX2, CDK5, PNRC2, WAS, CDC42SE2, AP1G1, HARS2, MCM4, PRKCZ, MCM6, TLR1, ENSG00000259826, CFAP97, PEMT, LY75-CD302, EXOSC9,
LOC122526780, AGGF1, ZNF696, GGA3, MFSD2B, SARM1, RNU6ATAC, ENSG00000283142, TKTL2, RTN4R, NAA30, UBR2, GFY, PAGE5, IL12B, PCDHGA8, ZCCHC18, SETD1A, MIR4449, PRORP, CNBD2, ARHGEF16, ENSG00000225122, SLX9, E2F7,
E2F1, USP21, FLAD1, HIPK2, STK38L, AC003101.2, KCTD8, ENSG00000197099, DHFR2, CDC40, ADAR, ENSG00000223734, CDC16, PPM1B, ENSG00000259788, ST7-AS1, P4HA1, DYRK2, GPR180, CYCS, TBC1D10A, MIR4519, TFAM, FBXL19, EIF4A1,
ENSG00000278934, EPB41L2, LOC105371062, PALM2, SLC2A8, SLC6A12, ENSG00000227722, PTPRK, UQCC4, CRBN, KLC1, WHSC1L2P, SSBP4, TPRA1, ASF1B, TMEM161B-DT, ENY2, PLAGL1, LMF1, KCNAB1, PRELID2, PRPF18, FIZ1, MAPKBP1, GNAL,
RNASEH2C, CREBBP, ETFRF1, TMEM141, RBM46, PAOX, GINS1, DLGAP1-AS6, SGO1, GON7, ANKS6, SCAMP5, FN3K, TMEM150B, RASSF1, ATP2A3, GUSB, PTK2B, ST8SIA6-AS1, SNRNP48, LANCL2, AP1S1, AC008655.2, CEP55, SPRY2,
ENSG00000283321, BAP1, BCAS2, PACRG, EWSR1, ASCC3, ENSG00000231471, PRKCQ, CRYBA2, CLOCK, FKBP10, ZNF407-AS1, POLL, DFFB, FBRS, DDX56, ENSG00000260608, STUB1, ICAM4-AS1, FNDC3A, CCDC171, HACL1, C11orf24, ZPR1, ENSG00000274760,
E2F6, MBOAT1, DBR1, EPM2A, GSTM3, KCTD1, LINC01970, MTRES1, AGK, CCDC92B, BTBD10, COXFA4L2, DOK6, AKAP17A, IER3IP1, CCDC126, CCDC6, TMEM42, ENSG00000282836, AC134772.1, RNA5SP174, LRRC78P, RABGGTB, DRAM1, EPSTI1,
PAQR3, ANKEF1, RANBP17, H2BC1, TEX38, MBLAC2, ENSG00000214646, BSN-DT, GSTA4, ENSG00000213667, SGTB, EN2, SEPTIN11, ANKRD12, ERLIN2, TRMT2B, SLC8B1, RAD21L1, TOLLIP, DIS3L, ZNF239, PMS2, C8orf74, WASHC2C, DEFB124,
CYP1B1, LDLRAD3, ENSG00000183169, EIPR1, AVPI1, HDGF, CTNNBIP1, PCBP4, TEX11, AC242426.3, SPECC1, ENSG00000227685, SLC35F2, PRKAR2B, CILP, HELB, ZNF37A, ACBD7, PGRMC1, ENSG00000228404, GTPBP3, ENSG00000250299, GON4L, PDE4A, BRD1,
SESN1, WASHC5, DZIP3, TMEM52, EHMT1, GATA5, CCDC86P2, CACNA2D3, AL031123.2, HILPDA-AS1, RRS1, GCLC, C8orf34-AS1, AL139383.1, SLC16A3, THAP9-AS1, OCEL1, KRAS, CDK5R1, ENSG00000272162, LINC02875, ENSG00000275674, ZNF559-ZNF177, TTPAL, OTUD6A,
TBC1D16, SNUPN, RNU6-1, ENSG00000276087, ZMAT1, FLG-AS1, HASPIN, SLC2A9, SDC1, FBL, HMGN3, GTPBP2, FOXO4, FGFR4, TMEM70, AP001005.3, LOC105375303, ENSG00000277602, ZNF345, AVL9, JMY, EFCAB7, OPRL1, GLI3, AC027682.6,
LOC124906712, EIF3J-DT, AC008763.1, BX072579.2, SEC63, FN3KRP, CMC2, DPY19L3, UBE2O, BFSP1, BARHL2, CPNE2, MAML3, EIF2B1, MAF1, ENSG00000282508, TLK1, TERF1, MYO1C, MS4A13, COX10-DT, DNAJB6, STAT6, AC012313.9, RAB8A,
ZNF271P, RNASE11-AS1, AC087190.2, XKR4-AS1, FBLN2, GATA3-AS1, RAD23A, ESR2, ZNF83, NCAM1, RPL24P2, FAHD2B, ENSG00000255145, AL513314.1, WASHC2FP, CCNB3, ENDOG, ENSG00000229365, ADAT1, CNTLN, RCN2, NCAPD3, HRAS, DRC4, ENSG00000268957,
AGRN, CD47, AC025257.1, TICAM2, ENSG00000204872, PSMF1, RNF220, COL26A1, KMT5B, C11orf52, ENSG00000229862, FNDC1, CCDC162P, AC078852.2, AC007663.3, SYNGR2, INSR, HARS1, NRAS, KCNK1, NUF2, TSKU, ATF1, HMGB3P22, GID8,
CTBP2, AC103724.3, AL592494.2, SOD1, RRP36, HK2-DT, CATSPERG, C12orf76, DNAJC22, PUDP, TRIM32, FLVCR2, GRIN1, ENSG00000261431, HOOK2, S100A2, IFITM3, FOXRED2, REV1, ERRFI1, SNAP47, THRAP3P1, ZSCAN29, MECOM, RUFY1,
LINC00607, TMEM14B, SF3B6, ADCY7, C1orf35, RBKS, SDAD1, OTX1, CD46, TRUB1, ZNF658, TP53, TMUB1, AQR, PLSCR3, ACAP3, BEAN1, SF1, TBC1D20, ENSG00000238287, MPP2, AC040914.1, NAIF1, ZNF605, ENSG00000273004,
UFD1, BNIP3L, DCUN1D4, RNVU1-4, AC011005.4, PAICS, ARRDC1-AS1, CDK8, AC026471.5, LINC00662, PRKAG1, KCTD5, TOR1AIP1, SBNO1, PARP15, PGD, DCBLD1, LOC124900637, MYBBP1A, GNE, ENSG00000200084, PPP1CA, LINC02093, GMCL1, RADIL,
CBFA2T3, GIT2, CRTC3, GPN2, EZR, XAB2, PFKL, MAT1A, DEAF1, ENSG00000277922, PIN1-DT, UBAC1, AL358790.1, TMEFF1, RBMXL3, FBXO42, ZNF134, SAAL1, CA2, CYP2E1, ENSG00000259685, EML2, ITPR2, ENSG00000280439, DNAH14,
HMGN2, ANAPC15, PPP4R2, KIAA1328, NKX2-2, RPL15P11, LINC01315, ENSG00000256950, MAGI1, CSNK1E, SCARF2, PRMT7, LTBP2, PVT1, RLIM, RN7SL181P, LAMTOR5-AS1, SNX12, ENSG00000253480, CDKL3, TMEM87B, PICK1, PPP3CA, PLAAT1, PPP1CB,
SLC25A51, ENSG00000253477, ENSG00000275630, ENSG00000243024, NUP37, DMXL2, SLC35B2, VGF, TMEM231, SKIC3, VPS26C, FXYD4, AC061961.1, RHOQ, CA5BP1, GPR85, DBF4, GSTK1, JMJD6, RAB18, AC239799.1, GSK3B, ENSG00000273270, PATZ1, ENSG00000258569,
HSP90B1, MNS1, SUGCT, FYN, LINC03102, MYO9B, CIMIP6, UBA3, MBOAT7, ENSG00000229498, DGKE, EMD, DHX32, FKBP15, UBE2Q1, ENSG00000232368, ARX, GOLIM4, GNPTG, METTL21A, PLEKHM1, KASH5, ACADSB, RALGDS, NIBAN3,
SRC, DNAAF1, STC2, ENSG00000230084, NARF, ARPC1B, SERINC5, SMARCD3, FGD4, MS4A6A, ALDH7A1, DUSP2, SLCO5A1-AS1, TNS1, PEX1, SSR3, FAM222A, HLA-F-AS1, C20orf96, DVL1, PIWIL4, C1QTNF6, GATA3, RIMS3, GRIK5,
MTERF1, CADM2, LY6S-AS1, MATN1, ENSG00000280987, ARL5A, HAND2, HTATIP2, BOC, ILKAP, THAP1, ATP5F1E, VLDLR, QTRT2, ASAP2, CSTF2T, WNT10B, ANAPC2, SNX8, ZC3H18, ENSG00000232063, DAB2, ANK2, ESD, BEX4,
NLRP14, ANKRD36B, AC022784.6, ATOSA, MIEF2, LUC7L, CDC23, ADCY3, PIM3, LINC00869, NCOR1, FGD5P1, ARMCX5, POLA2, ENSG00000259275, LINC03015, ENSG00000275294, ARAP1, ERO1B, TNKS, PDP1, S100P, FAM110A, ZNF736, ZBTB2,
LCMT1, ENSG00000283162, TRAF3IP2, ABHD12, PFDN6, TRA2A, WDR53, FAM234A, SCAMP1, SYT2, DSE, SUGT1-DT, FNBP1, SGSH, ZNF462, AC119677.1, NOS1AP, HPCAL1, NFIB, MRPL3, CFAP96, BMPR2, MAJIN, APPBP2, SERTAD3,
SLC25A26, MRFAP1L2, TMEM266, CAV2, CHN2, SKA3, BRI3, AHR, ENSG00000256514, MYRIP, MPHOSPH10, ENSG00000261259, SYT5, ZCCHC17, AC013726.1, ZNF879, H2AC12, MANBAL, TEX101, BNIP3, ENSG00000239523, EBNA1BP2, PRDM1, ZNF295-AS1, FBXO45,
SPC24, PHF10, ATF6, ONECUT1, ZNF250, GID4, BLTP1, COG1, GYG2, PAK1, MISP3, KCNAB2, COMMD3, FARP2, KLHL42, ATG10, MIR3681HG, SNAI3, MRPS34, SLC60A1, PHKB, MIR210, JAK3, LYRM2, TAFAZZIN,
SMIM30, PPM1L, LOC392145, ENSG00000245322, GLIPR2, DNA2, ENSG00000261427, WDR35-DT, MLH1, APEH, URB1, ENSG00000243347, AC243960.1, FAM220A, ARMH3, ENSG00000279609, ENSG00000271361, ABCF1, CCDC25, ENSG00000281501, RPL13, EIF2AK2, ENSG00000267173, XYLT2, TOMM20L,
GTF2A1, ELP3, ENSG00000249846, RPL36, ZNF365, UQCRQ, ENSG00000267477, ENSG00000226200, ALAS1, HEYL, CASC3, PMPCB, SNRPB, NCBP2AS2, ZC3H13, ZEB2-AS1, KDF1, SNHG4, SARAF, PPP1R14B-AS1, NDUFC2, FCSK, HOOK1, GNL3, BLOC1S6,
ZDHHC23, PIGG, NOL8, PSD3, ARHGEF26, LIN54, SOCS7, UBAP2, ACCS, MFSD1, OSBPL8, EPHA4, SAP30, RNF144A, FANCB, ENSG00000239911, ENSG00000246627, CFAP73, LAMP1, ABCD3, POLR3C, PAPPA, RPL21P96, ATM, CLDND2,
SLC24A1, D2HGDH, ENSG00000255568, ULK3, AP001412.1, UPF3B, FZD7, LOC791091, WHR1, ETS1, EBF2, NDUFAF6, AL513320.1, ZNF285, SZT2, ADISSP, LOC105370103, DTX3L, PHF20, CSTF2, PSD4, SIMC1, LINC02363, TBR1, ZNF219,
AC011815.2, CCDC124, SNRPG, NPFFR2, FXYD5, HEMK2, UBTD2, MACO1, CEP41, NEK11, NR2F2, ENSG00000259424, AURKB, TRAM1, TFG, LOC100419318, CEP112, DUSP9, ENSG00000205534, EEFSEC, SLF1, HCG9, NFKBIA, MTSS2, NEMP1,
CLTB, NRSN2-AS1, NAF1, DUSP11, GLI2, PHLPP2, RNFT1-DT, SKIL, MIR3665, ENSG00000279140, CFAP95-DT, RAB3GAP2, TMEM235, MIR7974, ANKRD23, ENSG00000228265, AC093249.2, MREG, SLC15A4, ENSG00000274259, AL357314.1, ENSG00000249572, RILP, RNU6-939P, PCDH12,
HACD1, ENSG00000235501, IGF2BP2, RAB4A, PNPT1, RHEB, WDR19, CLN3, APC, SRSF8, SLC9B1, NUCLEOLIN, AL592164.1, PDX1, PIEZO1, SEC31A, COL6A1, HOXD8, AGAP1, HOXA11-AS, ENSG00000267552, TAGLN2, PDCD1, CCT7, MIR4453HG,
ENSG00000258290, PTP4A1, ATP6AP1-DT, NOL6, NAMPT, KAZALD1, RNFT2, STK11, CHP1, CPS1, KIT, RIMS1, SERPINB1, STAU2, KAT5, HEXD, TMA7, ZNF223, BCRP2, ATP6V0C, ENSG00000264538, AL390860.1, TCF15, RSBN1, CCDC112,
PNMA8A, AC107072.1, OTUD6B-AS1, ENSG00000283196, ACTG1, PPP6R2, SURF4, ENSG00000213543, CDK12, RNASE4, ILF3-DT, ENSG00000261202, ZSCAN9, PSIP1, EXOC8, ENSG00000203321, TIMM29, BRD9, MAFK, ENSG00000233396, ENSG00000278954, NEUROG2-AS1, LRRC37A5P, TFDP1, SIGLEC17P,
TK1, ENSG00000247735, DNAH7, TIGD3, PLOD2, ALDH3A2, STYK1, TSC22D2, RGL1, PKIB, BUD13-DT, B4GALNT3, DLX5, MIR4716, ENSG00000249141, DDAH1, CDC26, PAGE1, ENSG00000260352, TSEN15, COQ8A, GOT1, INPP5F, FHL1, ENSG00000283403,
GPR17, RNASET2, PPP2R2D, RAB10, ANAPC13, FCGRT, DUT, IL12A, SYT10, EPS8, OCRL, GPR108, SCARNA16, HSPA12A, DEGS1, GUCY1A2, UBE3D, AIDA, ENSG00000279362, SPAG7, MZF1, TMEM39A, MIB1, MEF2C, CPSF4,
MLH3, PPP1R14C, LINC01117, GTSE1-DT, IFIH1, BTG3, PRKAR1B-AS1, BPGM, RSPH1-DT, FJX1, CYP2R1, GMFB, PSME3, PPP1R3B, GANC, BCAR1, MEAK7, APH1A, USP4, TIGD5, ENSG00000271855, MAP3K10, ENSG00000280778, ENSG00000277782, MIR4690,
ZNF180, SZRD1, NF2, ZFP90, TBC1D8-AS1, LOC100420083, WWC2-AS1, PEX6, NR4A1, BRSK2, AC002470.1, ZNF507, NUDT6, CMC1, PER3, BLMH, CDK1, ENSG00000231170, FERRY3, TMEM216, TEX29, WDFY1, AEN, RN7SK, TRIM39,
TIPIN, TSPO, TUBG1, LRP2BP, KIAA0825, ARL15, RAB39A, NUFIP1, ENSG00000279257, NADK, C2CD4A, REPIN1, EOLA1, SLC71A3P, PAH, FAM228A, ENSG00000215006, EML4, CD63, ENSG00000226803, SELPLG, CISH, COL9A3, SATB2, C3orf38,
RASL11B, BDNF-AS, NACA4P, MEMO1, SHLD2P1, ENSG00000266575, FDXR, ENSG00000175170, RUFY2, RAN, SLCO1A2, ZNF3, IGSF8, HMGCR, ACY3, SSC4D, ENSG00000256948, POLR2I, AMIGO2, CEP68, EPS8L1, CYP26A1, EIF4EBP2, ENSG00000279422, PCYOX1L,
GATB, TRAPPC6A, AGA, OXA1L-DT, BTAF1, ENSG00000227195, ABHD2, AC068389.2, GNA12, ABR, ENSG00000253695, TNFSF10, PLPP2, ACTR6, SLC7A1, ENSG00000214145, TRIB1, FOXN2, BRF2, MYBL1, SSX5, PWP1, RIF1, CMTM3, PLAAT3,
C19orf38, AL158211.3, CNTNAP1, FGFR1, SCAMP1-AS1, EPHA7, CTNNAL1, MTRR, POU2F1, ENSG00000235058, CCDC32, SLC31A1, RNF149, P4HB, NT5C3B, FBXO16, LAMP3, CAND1, PITX1-AS1, GPR176-DT, ENSG00000232903, LINC01264, CTU2, ZC3H12D, KCNA6-AS1,
AC010335.1, RC3H1-DT, VASH1, RASSF6, MEF2A, ENSG00000260213, PTK7, AJUBA, CEPT1, AL137009.1, SMIM2-AS1, MTFMT, PRDX4, C6orf62, AC015912.1, ATP6V1H, AC005696.1, CDCA7L, ENSG00000219682, KCNH4, AC120024.1, GLT8D1, PNMA6E, KLHL24, CELF4,
UCKL1, DPP3, ATXN2L, ZAR1L, ATF5, VAV2, DNM1L, WDR81, AC009163.7, ENSG00000235084, ENSG00000229694, SMIM26, AC009403.2, TRAPPC2B, SLAIN1, MXD4, HK1, CNIH3-AS2, SNAI1, ENSG00000215838, MAP3K11, TET3, AC112176.1, AC068790.3, GUCD1,
ENSG00000273654, HIBADH, HNRNPH1, LRP1, ENSG00000188086, GSR, SPACA5, AC092468.1, ATG4B, GARNL3, ENSG00000257303, TTC36-AS1, LATS1, COPS4, SNAP29, PPM1H, HMGN1, FHIP1A, ABHD14A, SLCO4A1, CCDC42, ZNF649, RN7SL3, AC242842.1, MED21,
SERHL, ST6GAL1, ENSG00000259349, ZKSCAN2-DT, SLC25A5, ZNF638, RNF113A, U2AF2, SOWAHD, DACH1, STK33, POLR1F, LYPD4, ALDH1A2, NOA1, ENSG00000259347, HLA-C, B4GALT1, PA2G4, HSF4, ARL6IP4, KCNQ1OT1, CCDC122, USF1, INPP5A,
ZNF2, RNU6-813P, COX17, ENSG00000231881, ENSG00000215067, CDH24, HTR3A, TRIM67, MYRF, AC034102.3, PTPRS, LOC124904048, PFKFB2, LOC105379350, TMEM72-AS1, SLC30A4, CHST13, SLC9B2, DHPS, ELFN1-AS1, DTNBP1, SLC25A10, DCLRE1C, NAAA, PHF8,
NSUN2, ZNF880, ENSG00000226212, IFT140, TKT, PPA1, MMP11, ZIM2-AS1, SERP1, LOC124900372, TMEM170B, ZBED3, WNT11, ENSG00000278020, RNF8, PABIR1, ELOVL4, METRNL, NAPSB, PROCA1, HNRNPDL, SNHG1, RRM2B, CAPG, H2BC16P,
ENSG00000227799, OLIG2, EGFLAM-AS4, LURAP1, HOXD1, GLO1, LOC124901355, ENSG00000272438, ADAMTSL4, FUOM, PIK3AP1, SNORD42B, MXD1, ABCA1, DOC2B, STX2, AC129492.2, ENSG00000251504, OSBPL9, F11-AS1, FAM161A, ENSG00000263293, AD000671.3, EBP, PTPRN2,
CSPP1, PRPSAP1, SPATS2, ENSG00000182814, TOB1, LLGL2, ERCC3, ERCC8, AC004257.1, ENSG00000257129, UGT8, SUMO3, SCN3B, PEX26, ENSG00000269139, TMED3, MSH6, ITGAE, GPAM, UFSP2, UFM1, DRG2, KLHL17, DECR2, PAFAH1B3,
ENSG00000254610, ENSG00000225398, ENSG00000272172, SPACA9, DNMT1, HPS3, CREBZF, RAD17, ARSK, CEP104, PYGO1, ATP6V0A1, MANSC1, MAP3K12, CNOT1, ENSG00000232947, AC011466.1, SDF2L1, SHD, SSH1, AL449423.1, XPOT, ENSG00000280890, ENSG00000265008, ALG1L9P,
DDI2, FXYD6, ENSG00000283577, CHST2, NQO2, TCIRG1, DYRK1A, C11orf96, MATCAP1, SSX7, POU4F1, POLR1H, ENSG00000232380, C3orf85, WASHC2A, LINC01124, SNORD48, PSMA1, BUB3, NDUFB2-AS1, ZNF667, ABHD3, MYH10, RASAL2-AS1, ING5,
INSM1, ENSG00000183148, ENSG00000164616, PTTG1IP, IPO11, AARD, CEP95, MADD, AC073046.1, PURG, SPRYD4, LINC01140, STOX1, GOLGA6L2, MINK1, GP6, MFSD12, CPT2, OGFOD3, TFAP2C, CCNE2, IL15RA, PLCL2, UHRF2, BEND3,
TRMT10B, STK24, ALDH4A1, LMNB2, CDV3, ZNF485, POU3F1, BOD1, ENSG00000279368, SCUBE1-AS1, TPD52L3, TMEM161B, MRPL17, MAPK8IP3, HP1BP3, TMEM25, ULBP1, SMKR1, ARF1, FILIP1L, SEMA4G, FKBP8, ARMCX5-GPRASP2, FAM43A, PPIAP30,
RANBP3-DT, LINC02777, LINC01194, NPL, KIAA0586, GOT1-DT, PTPMT1, ANAPC16, EIF4G3, PRUNE2, ENSG00000230955, TRAPPC8, TNFRSF21, CRHR1, C17orf58, ENSG00000225046, LRRC58, DTX4, ARMC7, DNAAF5, ENSG00000272692, RTL6, PLK4, PSTK, C19orf73,
URAHP, MIR4525, PTGES2, CLK2, ERICH6, SP4, KANSL1L, RGS9, PALM3, ENSG00000237436, ATP6V1A, SLC25A33, NUDT16, MIR146B, CAPS2, DTNB, UBA1, PXK, AC078846.1, ATXN7, LRRC20, ECHDC3, RHOG, AC116021.1, NUDT19P5,
ZCWPW2, SLC13A3, TNNC1, MBD4, EEF1AKMT3, MAPRE2, SLC12A2-DT, GLUD1, PPAT, NCK1, ALMS1, ZNF865, RAPGEF5, EPCAM, USP3, HYLS1, OPA3, CTBP1, COX7A2L, UCHL3, RNF103-CHMP3, MIRLET7IHG, CREG1, PNN-AS1, RGS9BP,
PINX1, PMAIP1, RFESD, DPY19L2P2, CCDC24, ENSG00000172014, SLF2, ZSWIM8, ENSG00000279584, ENSG00000270607, METTL8, SNCA, LOC105373440, SUN3, CHDH, VPS18, RPL21P25, UBTF, TEX14BP, ATP2A1, ARL4A, AARS1, AC008753.2, RHOC, ERN1,
ARMC3, MAG, LOC100130612, STAT1, AC006435.1, ARPP19, AC010271.2, CDPF1, CRHR2, FBXO25, SLC12A6, RACGAP1, CEBPA-DT, EVL, SHLD2, TNXB, PWWP3B, CAD, CBX3P2, STRBP, RHPN2, INKA2-AS1, ENSG00000249599, SLC25A29, SYNJ2BP,
LOC105370532, PLEC, ZNF74, GTF3C1, CARF, JKAMP, TMEM117, BRD8, MAGEC1, DARS1-AS1, CDKN2C, AC100778.3, MTERF2, AXIN2, WASF3, STN1, HAMP, TMEM187, FAAP20, SLC31A2, ENSG00000236021, CNOT4, USP49, MCM9, COMMD3-BMI1,
NSMCE4A, CSF1R, ZNF253, NUDT5, ADRM1, FHIP1A-DT, CELF1, MIR4479, ENSG00000262304, CLN6, RNU6-842P, TSSK6, AGPAT3, BCAS3, TMT1B, ARSD, PRKN, ANKRD11, ZNF202, CKB, ENSG00000139323, HOXC13, HES1, PRKAB2, CFL1,
EPC1, AC008443.3, AC093904.1, ZNF510, GLCE, FAM53A, MSANTD1, RPL23AP5, ABCA3, LINC01287, RAP1B, SART3, NRL, STUB1-DT, AC118754.2, NUP62, PCLAF, EAF2, AC093152.1, CEP76, ENSG00000273297, EPHA3, PDK4, LIPT2, RHCG,
ENSG00000197912, GNA13, LRRC74B, ZBED11, NDUFS3, AC099811.5, ANXA5, BLTP3A, ENSG00000177822, GATA1, CDRT15P3, CCT3, MYPOP, PDGFA, QTMAN, MCM2, ENSG00000260475, ZNF268, DUT-AS1, DRC9, DDX41, COPS3, ACVRL1, ENSG00000253549, HAT1,
ENSG00000272297, ACY1, KARS1, SLC35F5, MYO19, DGKZ, DBIL5P, PGCKA1, YPEL2, ENSG00000272562, LYN, LINC01972, ENSG00000259595, LAMA5, LOC100505942, USP38, MADCAM1, LINC01116, PPP4R1, PPP1R12C, SFT2D3, LINC02981, MAD2L1BP, RGCC, ENSG00000203497,
NRROS, AC069148.1, CLASP2, PNP, ENSG00000198948, ENSG00000145391, UBE2S, ZNF41, FOXD3-AS1, GTPBP1, ASTN2, AC245452.5, GBX2, BRD3OS, RGS16, YPEL1, RRBP1, TGFB3, TMEM38A, RAB35-AS1, GAD1, CHMP4C, FMO5, UBL4A, RNA5SP528,
HES4, B3GNT3, ACTMAP, POMK, TRNP1, ENSG00000271918, CEP57L1, SDAD1P1, ENSG00000263020, H2AC1, STPG3-AS1, HSD17B6, TPM3, PKP4, ENSG00000269476, PMM1, NUP85, YIPF2, CYP2T1P, PMF1, ENSG00000063587, FBXO41, SUGT1P4-STRA6LP, SCARB1, SCAND3,
BOD1L1, MIR4441, OSBP, PCYOX1, ARL2, LOC127814295, PXT1, SLC44A3, ADGRE5, SLC25A5-AS1, SNAPC3, C10orf67, NDUFA9, ECI1, RRN3P1, FYCO1, AC006511.4, PCGF6, SLC25A37, PROCR, IL1RN, IFITM2, ARID3A, SIAH2, PPM1M
